Curated Gene Ontology annotations of one organism
Evidence codes: ISS sequence or structural similarity

carbohydrate phosphorylation (biological process, GO:0046835)
- mak (Maltokinase): involved in, ISS

trehalose biosynthetic process (biological process, GO:0005992)
- mak: involved in, ISS

alpha,alpha-trehalose-phosphate synthase (GDP-forming) activity (molecular function, GO:0047260)
- otsA (Trehalose-6-phosphate synthase): enables, ISS

alpha,alpha-trehalose-phosphate synthase (UDP-forming) activity (molecular function, GO:0003825)
- otsA: enables, ISS

protein homodimerization activity (molecular function, GO:0042803)
- pheA (Prephenate dehydratase): enables, ISS

cell surface (cellular component, GO:0009986)
- groEL2 (Chaperonin GroEL 2): located in, ISS

Organism: Mycobacterium sp. JLS
